# embryonic liver development

Organism: Canis lupus familiaris
Source: Gene Ontology annotations
Aspect: biological process
Evidence codes: IEA electronic annotation

The process occurring during the embryonic phase whose specific outcome is the progression of the liver over time, from its formation to the mature structure.

Genes annotated directly (1):
- TGFB1 (transforming growth factor beta 1): involved in, IEA

Identifier: GO:1990402
Parent terms: is a embryonic organ development
